# Lysosome

Organism: Drosophila melanogaster
Source: FlyEnrichr library KEGG 2019
Set type: genes taking part in a curated pathway

Genes (65):
- Lip4 (Lipase 4)
- Acph-1 (Acid phosphatase 1)
- or (orange)
- Lip3 (Lipase 3)
- Bace (beta-site APP-cleaving enzyme)
- CG18278 (uncharacterized protein)
- CG30273 (uncharacterized protein)
- Sgsh (N-sulfoglucosamine sulfohydrolase)
- CG17283 (uncharacterized protein)
- VhaAC39-1 (Vacuolar H[+] ATPase AC39 subunit 1)
- CG14767 (uncharacterized protein)
- CG31926 (uncharacterized protein)
- AP-1mu (Adaptor Protein complex 1, mu subunit)
- Vha100-2 (Vacuolar H[+] ATPase 100kD subunit 2)
- Npc2h (Niemann-Pick type C-2h)
- Tsp42Eb (Tetraspanin 42Eb)
- rb (ruby)
- LManIII (Lysosomal alpha-mannosidase III)
- CG31928 (uncharacterized protein)
- CG18301 (uncharacterized protein)
- DNaseII (Deoxyribonuclease II)
- LManIV (Lysosomal alpha-mannosidase IV)
- CG5731 (uncharacterized protein)
- Tsp42Ed (Tetraspanin 42Ed)
- CG5860 (uncharacterized protein)
- CG33128 (uncharacterized protein)
- Ppt2 (Palmitoyl-protein Thioesterase 2)
- Gga (Golgi-localized, gamma-adaptin ear containing, ARF binding protein)
- CG31683 (uncharacterized protein)
- VhaAC39-2 (Vacuolar H[+] ATPase AC39 subunit 2)
- Tsp42Ee (Tetraspanin 42Ee)
- Vha100-3 (Vacuolar H[+] ATPase 100kD subunit 3)
- Npc2c (Niemann-Pick type C-2c)
- Npc2a (Niemann-Pick type C-2a)
- CG11406 (uncharacterized protein)
- CtsB (Cathepsin B)
- AP-1gamma (Adaptor Protein complex 1, gamma subunit)
- Vha100-4 (Vacuolar H[+] ATPase 100kD subunit 4)
- CG7997 (uncharacterized protein)
- CG10104 (uncharacterized protein)
- CG5863 (uncharacterized protein)
- Npc2g (Niemann-Pick type C-2g)
- CtsL1 (Cathepsin L1)
- Npc2b (Niemann-Pick type C-2b)
- vsg (visgun)
- CG30269 (uncharacterized protein)
- CG4250 (uncharacterized protein)
- LManII (Lysosomal alpha-mannosidase II)
- Ctns (Cystinosin)
- Naglu (N-acetyl-alpha-glucosaminidase)
- CG12163
- Idua (alpha-L-iduronidase)
- Vha100-5 (Vacuolar H[+] ATPase 100kD subunit 5)
- CG4372 (uncharacterized protein)
- Ppt1 (Palmitoyl-protein thioesterase 1)
- AP-1sigma (Adaptor Protein complex 1, sigma subunit)
- CG1827 (uncharacterized protein)
- CG30160 (uncharacterized protein)
- Tsp42Ea (Tetraspanin 42Ea)
- Npc2e (Niemann-Pick type C-2e)
- Lamp1 (Lamp1)
- betaGlu (beta glucuronidase)
- AP-1-2beta (Adaptor Protein complex 1/2, beta subunit)
- Vha100-1 (Vacuolar H[+] ATPase 100kD subunit 1)
- CG7402 (uncharacterized protein)
